Organism: Sus scrofa
Source: Gene Ontology annotations
Aspect: biological process
Evidence codes: IEA electronic annotation

Genes annotated directly: involved in, IEA (11):
PAFAH1B1, KCNQ1, NEUROG1, HOXA1, ADAM10, TIFAB, SOBP, GABRA5, ATP2B2, EPHA4, GABRB3

Further genes annotated to more specific terms (4):
POU3F4, SOX9, NECTIN1, MYO3B

GO term: cochlea development
The progression of the cochlea over time from its formation to the mature structure. The cochlea is the snail-shaped portion of the inner ear that is responsible for the detection of sound.
Identifier: GO:0090102
Parent terms: is a animal gross anatomical part developmental process; part of inner ear development
Child terms with annotated genes: cochlea morphogenesis (7)
